Organism: Homo sapiens
Source: Harmonizome dataset Roadmap Epigenomics Histone Modification Site Profiles (part 2 of 2)
Set type: histone modification site profile
Association: gene-histone modification site profile associations by modification of histone near gene in cell or tissue
Measurement: histone DNA-binding by ChIP-seq

Genes, continued:
MT3, TTLL3, NMNAT3, PRKAG1, LINC00482, EGFEM1P, ZNF98, YME1L1, CARS1, MOGAT3, MSTO2P, TCF25, WWC2, GRIA3, ZNF875, GBA1LP, MCM5, KIF11, PRKRIP1, ZNF525, ELOB, NCK1, CTU1, DDIT4L, OSTF1,
SLC6A9, LETM1, RFNG, HSD11B2, GUSB, SSH2, NSDHL, CACNA2D4, MIR4767, XYLT2, ENPP5, ACAD10, PXMP4, RAD1, SIRT3, FAM218A, NHEJ1, MTTP, ZFAND4, VMA12, TIGD5, SHCBP1, LOC100132356, IQCH, TRMT5,
ZNF271P, PIK3R6, GARRE1, MOCS3, CTTN, HYAL3, ZNF16, OXGR1, PALS2, B4GALNT1, TMEM184C, FAM156A, BCKDHA, IGHMBP2, RHEBL1, GTF2H2C_2, DDX49, ZC3H7B, ATG4D, TMEM176A, POMGNT2, RNU6ATAC, DNAL1, CCDC146, TMEM45A,
PIAS3, PFN4, DDX20, TMT1A, TMEM101, FMO4, ZNF786, PARD6A, TRIP12, NDC80, RIC3, OSTC, INTS5, PPM1M, SLC35G2, RNF25, TROAP, MRPL45, MAP6, WDR24, SLC66A1, MACROD2, NANP, PPP1R9B, CFAP418,
CDC7, COPG2, ERBB2, PCNP, SOX12, NNT, TFAM, NR2C2, DCTD, OTUB2, ALG10B, DNAH11, ZNF622, NID2, WEE1, PPCS, HSD17B7P2, KPTN, SOCS1, URGCP, SLC75A1, CCDC110, KCND1, CDKL2, SLC26A11,
AMZ2P1, FTCDNL1, GHDC, POLR3K, HECW2, BCAM, ABCA7, BBS1, NHLRC1, SDHAF1, ZNF33A, RETSAT, C18ORF21, NAGPA, CDK11B, LAMP3, FAM120A2P, DARS1, ZNF202, GART, ATR, SLC30A6, CCDC169, TEKT2, ADAM17,
C19orf47, RRAGC, NKX2-1, CAPRIN2, NFKBIB, CENPU, MRPL45P2, ZDBF2, MIR200C, COPZ1, NMB, PPP1R3G, C1orf52, ERAP2, AURKA, NARF, LRRFIP2, NME1, EHHADH, SNRPE, RCOR1, LOC389765, POLL, CEACAM1, CIART,
ERCC1, BIRC2, CHST6, ISLR, GRWD1, DXO, PRKDC, MTRES1, SLC9A2, KIAA0753, PRRT3, TMEM232, NDST4, POP7, RPP38, MIF, CREB1, ARL16, DOK1, CLDN12, ARHGAP22, QPCT, DNAAF8, MICU2, POLR1F,
FAM234B, DELE1, MRPL43, LOC730102, CETN4P, TMEM44, CDH18, DPY19L4, GTF3C5, R3HDM4, C14orf119, ADCY1, CD109, KCNH2, GNL3L, MOAP1, ELMOD3, PAOX, ZIC3, MVK, LOC150776, TRIP6, ACOT8, LRFN2, NMT2,
ZC3H3, MDP1, ATG9A, DHX8, NUP85, ATXN7L2, PEX11B, OSBPL1A, PAN2, PRPF3, ADAMTS19, RTL10, CD300LB, DNAAF1, ABO, ZDHHC6, PRPF38A, RBAK, ASB8, AFAP1L1, HACD1, CYB5R5, LGI1, POLR2J3, ZNF444,
CCDC171, NDUFAF1, PPM1J, ATG12, SDHAF4, UBR7, PPP2R5E, PIGZ, MED22, UQCC3, TWF1, MIR4665, PSAT1, NAT10, TIRAP, NUCB2, PPIH, STAG3L2, KIF27, CIAO1, PHOSPHO1, NICN1, BLTP3A, POLR2J4, TEPSIN,
TAPBPL, PPP1R1A, GDF7, DNAAF11, MIR4434, CEP78, ZNF165, BLTP2, LINC00092, DPP9, KY, MPP3, POLR3C, ERG28, ZNF778, GPR150, ATP5PO, TMEM183BP, SNX30, SPEF2, MALT1, RNF187, GNAZ, ADH5, ACY3,
GTF2H1, WDR48, TMEM54, DDX60, SPSB4, CCDC167, SUPT7L, ZNF30, RIMS3, WDR89, SMIM7, SLC71A2, GPR137, GALK2, BCDIN3D, CCZ1, RPS6KL1, CCDC124, DCDC1, ZNF678, PRKCE, CHLSN, MIR365A, RAB30, RBL1,
CDK2AP1, FAM66B, HNRNPUL2-BSCL2, ZNF785, METTL1, SEC22A, COG4, PIGK, APRT, POLR1G, MPHOSPH6, MRPL10, TDRKH, NUP188, MCM10, MED11, LOC100506083, CCNF, MAN2B2, PRKCZ, SNORD68, KCNF1, TMEM127, CDK11A, ZNF33B,
MAGEE2, ZBTB48, CERS5, TMCC3, WDR54, ZNF235, LOC100499484, CCNA1, SLC31A1, MRPL39, PRTFDC1, DRG1, VMA21, PAX9, SEPTIN5, HMGCS1, AKTIP, BTRC, EXOC1, INO80E, NDUFA6, PRPF8, CASP6, PCDHAC1, NUDT3,
NUDCD2, RELB, MBOAT2, MRPL4, PCLO, JRKL, PHTF2, MIR4710, PCDHA10, PRRT4, UBN1, GABRA2, CENPQ, TMEM272, NDP, ZBTB47, GLRA3, HERC5, ZNF878, ACVR2A, CABCOCO1, NOL11, C19orf73, SLC9A7P1, BLOC1S6,
PSMD14, STAU2, ATPSCKMT, KIF5C, PCOTH, TMEM61, TRAPPC2B, FAM47E, HMGCLL1, DYNLT3, TCEANC, RUBCNL, CCDC169-SOHLH2, RCHY1, MRPL1, GTF3C2, FAM47E-STBD1, ADAMTS14, C4orf36, LINC01621, LOC728819, LARP1B, CCNT2, FAM81A, PPP4R4,
MIR1-1HG, TBC1D7, CNPY4, PTK6, RPL23AP53, GOLPH3L, METTL4, BMPR1A, CACTIN, DHRS13, C10orf88, MLF1, CHAC2, EMC4, ZNF695, ZNF445, ATP6V0D1, CEP89, PDE4D, PAXX, HNF1B, ZSWIM2, PRKACA, XTBD1, PTRHD1,
SEPTIN7P2, MTX3, NR1H3, SFXN4, ZNF658, KLHDC3, DCAF8, TM9SF1, SH3GL2, CLCN5, ZNF837, FGGY, CAMKK1, SDHAP2, MIR215, LOC441666, HAUS5, EVC2, LOC100507501, ZSWIM3, TLCD3A, WDR53, NIF3L1, MIR425, MSX2,
LOC100134868, PDCD5, VPS35, ADCK1, SKP2, PSTPIP2, SIKE1, YWHAH-AS1, MIR2276, HSDL1, FAM53A, GPR157, SNORA16A, HMBS, ZNF724, DHTKD1, SNORD101, RRP7BP, PHTF1, NCBP2, WDR18, RNF112, NDUFAF6, LILRB1, PIK3CG,
NIT1, BTBD10, MGC72080, MVB12B, UNC45A, SMYD5, C1D, USP3, MAGOHB, SYVN1, SLC38A10, PHKG2, SNORA81, MBTD1, MED16, COPB1, HDAC9, MIR423, SNRNP200, TIMM29, ZSCAN22, ROBO2, CCPG1, MCFD2, FHAD1,
PUDP, METTL13, CENPP, PEX11A, PWWP2B, SENP2, POLR2F, CDC14B, HROB, PEX1, OTX1, BRD8, URB1, SLC25A29, PIGB, DNAJB2, GPR107, IFRD1, MIR3184, SCUBE2, SNORA71D, BOK-AS1, NPM3, HACD2, NEUROG2,
GSTP1, NCAPD2, SPAG17, NGDN, SLC5A6, MOSMO, NME1-NME2, USP18, EPHA4, POP1, NSMCE2, SMIM8, INKA2, LDLRAD3, MRPS35, PEX39, APLN, ACACA, PSMA5, RWDD1, ZC3H12C, NRF1, DIRAS2, BMP5, SNORD46,
GAR1, GM2A, GARNL3, NDUFS3, PCDHB7, ERICH6B, TMEM60, CERS4, ACYP2, EFCAB10, SLC71A1, TEX264, DET1, RASAL3, FAM86HP, SGK2, LGI2, FLCN, HMG20B, GUSBP4, IDH3B, SAP130, WIPF3, SLC25A42, DIDO1,
TAF1A, SDHAF2, BFAR, SNORA78, FBXL18, TRIM37, INO80, RRN3, GATD3, VPS13C, CLIP3, DEAF1, WBP4, OCIAD1, KLHL26, PHC1, RANBP17, ZFYVE16, ADAR, ZNF264, SDF2L1, HEATR6, METTL14, COG6, DESI1,
DNAI2, PCOLCE2, DTD2, SNRPC, RPP30, PIP4K2C, NUBPL, TAF5L, MTIF2, KCNJ2, AKAP5, ZNF99, OPHN1, SLC67A2, C8orf33, TAGLN3, NTNG2, SIAH3, ANKS3, CSF2RB, DRC5, MT1DP, PSMC4, PHKA2, KIAA0319,
TNFAIP1, THBS4, SLIT2, GSS, MIR10A, GRIK1, SCMH1, SEMA3C, RPS2P32, ZMYM5, NEMP1, COL4A3, KBTBD8, NUDT16L1, NACAD, LINC01816, DSN1, TPD52L2, DUS1L, KMT5C, RPUSD1, TMEM138, TOMM22, ATAD3B, LOC100288974,
PRORSD1P, GFER, DBNDD1, PAM16, SNORD58C, BTBD8, CTDSP1, ATP7B, PLA2G7, NDUFS6, IFI27L2, PIGY, EXOSC4, GLO1, IDH3A, HMGXB3, EFHC1, ERCC2, ZNF623, FZD2, VPS50, SLC4A8, FANCD2, ZNF438, RHOT1,
SMIM26, DNAL4, TMSB15B, SMC6, DDX21, C1QTNF7, HLA-L, SKOR1, ANKRD13C, EIF5B, PAN3, SEMA6C, MTMR8, TTC23L, LRRN2, MAP3K20, BBS7, FAIM2, PM20D1, FLJ30679, CDC42EP5, PLAAT4, SEC24B, SMYD4, EXOC4,
MRPL57, IRS4, C4orf46, ATP9B, SLC29A2, ZNF85, ST3GAL6, ATG16L2, IMPACT, CRABP2, RTN1, GRPEL1, FAM201A, SLC35H1, CAPN15, GCC2, DNAAF4-CCPG1, PLA2G4C, POMZP3, SUSD4, DAPP1, TBX20, PARP2, MIR638, TBX6,
RPN2, ITCH, LTBP1, RAD54L, ZNF354A, TFIP11, DROSHA, MRPS5, ACADL, TSPAN8, PAICS, TSNAX, CBFA2T2, ZNF214, PRR14, EEF1E1, RTN4RL1, PPAT, OSGIN1, TUBA8, CCNB2, ZSWIM1, ERCC6L2-AS1, ARHGAP11A, BRD3OS,
DEMA1, HCG25, MACC1, FAM184B, TRAP1, LRRC75B, KDF1, LINC02872, SUPT3H, WNT2, BCAP31, TMEM117, FDXACB1, TULP3, GEMIN6, RUNDC3B, MTREX, VRK2, GRM3, ADAP2, ADAMTS12, PROX1, H2BC21, LOC284798, ISOC2,
SPATC1L, SNHG9, TBC1D24, EXTL3, CHST15, LOC554206, ASPSCR1, RASSF7, SLC25A48, TIMM10B, SEC61G, FN3K, IKZF5, AP3S1, DPH6, COPS7A, LINC00339, ESRRG, LOC286189, CDC42BPA, TSEN34, ZNF488, PMS2P4, THAP8, CAPN10,
PXYLP1, L2HGDH, SULT1C2, LIAS, DNAI7, MGMT, MYO1D, ABHD12, WWC2-AS2, TBC1D8B, ZFTA, MIR760, SMOX, FBXL19-AS1, RHBG, SNRPF, JPH1, TOR4A, RABGGTA, FRMD3, TMLHE, CTDP1, NATD1, SLC25A53, PPIL6,
TMEM203, PUM3, KCNA1, LINC00475, INSIG2, IFNLR1, HNRNPA1L2, ZNF286B, NOL8, NPRL3, SLIT3, SPRING1, CCNB1, MRPS12, CPTP, LRRC3, COQ3, PTPN3, SC5D, APOOL, FBXL9P, COQ6, RANGRF, UVSSA, ZNF182,
SERINC4, PSMG1, SIRPB1, MBTPS1, C4orf33, OASL, CCDC102A, LINC00612, LPXN, H2BC6, DOCK6, HIRA, KIF23, CFD, GLI4, INTS4, MATR3, CACNB4, SNORD74, PGBD4, DNAJC27, TOR2A, PACRGL, RFX3, PPP4R3B,
EEF2KMT, NDUFS8, LIN7B, KCNV1, VPS33B, QTGAL, LGALSL, NDUFS7, LOC440028, SYT13, LY86, GIPC1, LINC00240, PDCD2L, NUDT17, ARL1, ERG, EPM2A, GRB14, KIAA1549, LAS1L, RBAK-RBAKDN, CCNQ, TTC27, THOC3,
ATP5MJ, SLITRK5, IRF4, FAM120AOS, C9orf163, KLHDC1, DGCR6L, RNF214, ADGRE1, IK, CHCHD5, BRAP, DCHS1, PEX7, TMEM38B, WDR38, GTPBP10, C19orf25, ALDH1A2, MIR194-1, PLPBP, ZNF324, GATB, KIAA1328, CLYBL,
RNASEH1, ACTR3B, ZNF204P, MCF2L, LHX4, TNFRSF10A-DT, SHISA5, SRP19, SBK1, PVR, PCNX2, MEX3B, PROSER1, B9D1, CFAP61, DCAF17, LOC643923, CIMIP2B, ATP13A2, ETF1, CCL14, CPA6, FBLN7, SLC39A6, SH2D5,
FMC1, PEX26, LOC554223, CCDC7, CENPA, TPRG1L, HLCS, ARB2A, DIRAS3, ANKRD53, CPLANE2, MRPL38, PWP1, CDC26, ZNF774, TRIM62, TICRR, RDH10, RAD51AP2, ZNF566, CSTA, HACE1, GTF2H2C, MAP4K4, PLEKHM1P1,
ALDH4A1, LOC652276, GGCX, CD2BP2, FANCI, SEMA5B, LOC283922, MCOLN3, SUV39H2, LOC100507462, LSM14B, ASH1L, LRRC34, UBAP1, MCM3, C2orf15, ELOVL7, TUBGCP3, GIN1, C11orf91, UBQLN4, ALG14, TRIM68, IRAK2, CNTLN,
ZNF83, ZFYVE1, NEU1, FBXL6, ZNF670, FAM86DP, TUBA1B, CRNDE, SNORD45A, SEC61B, CHST14, DDX11, DNAAF10, SALL2, KLF13, ARFRP1, ASAH2B, C4orf51, ING5, FHOD3, MIR639, NR2C2AP, LARS1, EHD3, SLC35F1,
TRIM32, ZNF763, EPB41L5, TSLIG2, RIBC2, LINC01465, RYR3, POLD2, PPL, NEURL4, IDNK, BRIX1, EFHC2, ARMC7, DLX1, CD1D, CDK5RAP3, BLTP3B, LRRC23, USP51, LEPROTL1, SAAL1, MIR4741, CYB561, NKRF,
CA3, CCDC137, LRRC61, RAD9A, ANKRD6, PPME1, OSBPL8, USP48, PHACTR2, ZNF428, ATF1, HS3ST1, ENHO, SUMF1, OSTM1, SPMIP4, YIF1B, FOXM1, ERCC6L2, HDAC1, SDC3, TMEM39B, PTCH2, GNPTG, BRF2,
SLC25A10, SYNC, MEFV, CASP5, CEP76, ZDHHC4, ZNF443, CCDC180, OGDH, SYNGR1, DISP2, SS18L2, PLEKHA3, SLC36A4, STK40, FAM241B, AK7, MRPL58, KXD1, FGD3, ZNHIT6, LOC389705, SNORA24, RPP40, CHST13,
RBFOX2, SEC24C, RPS6KB1, FAM167A, RIIAD1, ATG10, CD99L2, CPNE4, TRIM71, STK33, EXD2, ACTR6, TMEM177, TRPC4AP, HOPX, CHMP4C, PSMD4, BCO1, HNF1A, CHFR, TRIM45, MAGED1, PAK6-AS1, ASB13, H2BC5,
CCDC181, PCYOX1L, TBC1D14, PAXIP1, NME7, NDUFB5, PTMS, OGN, GNRHR2, TBL1XR1, PPIB, MED8, CFAP119, CENPO, CD37, RSBN1L, MRPL12, COMMD10, PCBP1-AS1, ALDOC, KCTD11, VRK3, LLGL2, NUDT18, CDCA5,
ABLIM2, COMT, CHCHD1, DGCR6, GPR137B, KIF3B, ATAD1, FAM217B, FBXO25, CFAP65, BTN3A3, HENMT1, DDX55, GALNS, AHI1-DT, TSHR, IL18, TRNAU1AP, NOS1AP, CLXN, FAM50B, TIGD3, PSMC3, DMAP1, ATG4A,
ABCC4, TTLL9, IFIH1, SNCAIP, RHPN1, CADPS, BBS4, CCNI2, KIF4A, ACP1, UNC119, DCXR, TMEM176B, MIR320A, RUNDC3A, KPNA1, SZT2, ISG15, APIP, FOXA3, APEH, CFAP161, CHM, RNF207, SCML2,
HPDL, H2AC8, LRRC49, DRG2, COL4A4, THADA, SYCP2L, SGK1, LOC440461, NUP62CL, CRAT, MED30, DNAH9, SMC5, LPIN2, NCOA6, SLC46A1, ZNF318, SSRP1, RSPH4A, EBP, NDUFC1, STK25, MRPL37, METAP1D,
VNN2, LLGL1, LRRIQ1, PIP5KL1, TMED1, ZDHHC3, GOLGA7B, PUS10, ZNF846, CENPF, MYCNOS, DNAJC5, TNKS2, DPYSL2, PPFIBP1, ANKIB1, DECR2, IRAK1, DHRS4L1, ATP6V1C2, C9orf85, LRRN1, RNF149, LINC00111, OPA3,
MRPS7, ZSCAN21, PRMT5, PON2, ICAM3, TP53, EIF2B5, RASSF10, PPIL3, SPATA32, ALKBH3, HBS1L, LARGE1, BEX2, PKD2L2, EPS15L1, EDC3, ATF2, DMAC2L, FSTL5, GGH, APOBEC3C, PEX5, SGCE, DPCD,
KCNMB1, ADAMTS3, FHIT, PI4KA, LRP4, ZNF142, TCEAL7, C19orf33, FAM89A, DMRTA2, CXADR, OLA1, RELA, PMVK, SLC9A6, VWDE, GPM6B, APLF, GMPPA, SRP14, H2BP1, POLE3, ASXL1, CFAP92, TMEM196,
PMPCB, TWNK, RNF157, TMSB15A, EXOC5, KCTD15, FAF2, ZNF440, RAB11FIP2, NTF3, PCMTD1, DYNLL1, PCDHB4, MDFI, SFXN2, MPND, ZNF530, UTP6, MAVS, HSPA12A, STK11IP, CREB3L4, COMMD6, ETV5, MIR30D,
ZKSCAN7, HSDL2, UGGT2, TRMT61A, PCED1B, GPR161, AP4E1, DHX30, KPNA5, PSMC5, PGM3, TMEM132E-DT, AVEN, ABITRAM, SEMA5A, POLR3F, MAP2K7, KLF15, RPS6KB2, YIF1A, SLC66A3, RPA1, EXOC3, JUN, SHOC2,
COMMD5, ZNF607, TSPAN19, RBM22, KBTBD2, LOC644145, TSG101, RPS23, ADGRB2, TMEM192, RCBTB1, CNOT3, UBE2D3, AREL1, NUDT5, XK, LRRC40, DCAF6, ZNF492, MED7, NACC1, CACNA2D1, CHKB-CPT1B, NECAB1, ZNF420,
LOC155060, XRCC2, MED18, RBM8A, PRC1, LOC100129518, CETN3, RNPEP, CENATAC, ZBTB20, IFT52, THAP7-AS1, ZNHIT1, TUBG1, IGF2BP2, TAF3, CHAMP1, MORN2, EPB41L4A, HASPIN, APOM, ECM2, PDE1B, EDA, PTGR2,
VCF2, ZNG1A, WDR13, RARS1, EXOSC7, RPL10, NR2C1, CHUK, COX14, FERMT2, UQCRQ, FKBP14, PRKCD, AKAP9, BRMS1L, KIF18B, SLC27A1, CNOT9, IDS, TIMM17B, WWOX, ME1, LUZP2, TMEM267, PATJ,
UTP14A, H3C6, LOC100289561, MAP3K10, ERVMER34-1, SETBP1, TXNDC17, RTL6, MRPS24, SFR1, MRPL55, ARMC3, SCARNA16, FCF1, NOL10, ZNF286A, EMC7, MNMIP1, INTS10, RND2, DNAH12, KRT10-AS1, COMMD3, NME9, MFSD6,
CIP2A, CCDC134, SORCS3, SPDL1, GFM2, NHLRC4, RAB4B-EGLN2, RAE1, SLC25A14, TNFSF12-TNFSF13, FAM216A, SGCA, RTKN2, TMX2-CTNND1, TTPAL, TBC1D22A, WASHC5, PSMB7, MIR4278, ANKRD16, AMOT, PPP1R13B, TMEM256, SEMA4F, ZMAT4,
VPS13B, BCL2L12, CUTC, SMARCD3, SNRNP27, SOWAHD, ZNF784, AMN1, TRAPPC4, RNPS1, KATNB1, TMEM80, ZNF365, MCF2L2, ABCG2, FBF1, CEP152, SARS2, PPID, RASA1, PEPD, LINC00652, WDR90, SNX17, GINM1,
ERH, DARS2, DIPK1A, TUFM, ITGAX, MRPL9, PHLDA2, UQCC1, SLIRP, DRC4, LETMD1, POLR3D, GSTZ1, FHIP1A, CCNL2, H4C6, CES3, DTX3, TSNARE1, YPEL2, NKX3-1, COX11, TMCO1, GNPDA1, WNT9B,
FOXD3, PLCXD3, CA5B, INPP5J, MIR210HG, GLMN, DUSP2, GOLGA8A, PCDHA13, ADAMTS17, AIM2, KRAS, SSNA1, PRPF31, RAP1GAP, BEND6, RGS22, ARSK, TAF9B, BOLA3-DT, CASC2, KCNQ5, SRR, LEAP2, TTC8,
SLC4A1AP, CECR2, FAN1, SEPTIN9, SYNJ1, MDGA2, SLC26A6, ZCCHC18, URB2, BICDL1, RPAP1, SLC16A9, MAIP1, RPL27, DDX50, CSDC2, ZNF701, LRRC42, MOB1B, IGFBP6, C3orf38, DLEU1, VPS35L, BSN-DT, HDHD5-AS1,
GATD1, KPNA2, TMEM50B, CRIP3, CEP55, LONP1, WDR86, POLRMT, ADPRM, PGD, TBC1D17, NSMCE1, THAP1, WASHC2C, RORC, PHOSPHO2, TMEM86A, MIR4664, WIPF2, LOC100288069, PHETA2, RNLS, TTC13, SLFN5, LY75,
DYNLRB1, FAM163A, C5orf52, ARHGEF40, HNRNPUL2, NPHP1, CALCB, COL24A1, NSRP1, EBPL, CREG2, ABCB7, LIN7C, RNF26, CCDC24, DLG1, DNAJC19, ATAD2B, SLC2A12, NOL9, CNTNAP2, CEP250, SPSB3, ZNF273, APOC1,
TMEM125, C1QTNF2, GINS2, SLC26A5, SLC12A9, ANTKMT, HSD17B14, TRAPPC2, ZNF436-AS1, EZH2, MCM8, GCOM1, NDUFAF3, ANKRD31, LRRC8C, RAB5IF, CLDN4, RNF32, EMB, RPL7A, NBR1, SEC61A2, CCDC122, APEX1, LOC100131655,
TIMELESS, HEBP2, SPC24, HSPA14, CCDC178, GPBAR1, DPP3, HECTD1, SCN8A, KLHL22, TACR3, GTSE1, ANKS1B, ZRANB2, ZNF596, LOC100507053, CNIH1, LOC100287846, DPH2, BUD13, WASHC2A, DRC11, LRTOMT, DNAAF3, PEX3,
INPP5F, RUSC2, P4HB, DEF8, DAPK2, C11orf52, SLC49A3, CLCC1, NKAIN3, C3orf80, DYNC2I2, SEZ6L, CC2D1A, PLCB2, TPGS2, SYCE3, FAM162B, SNORA50C, GAPVD1, ATG13, TEN1-CDK3, GRIPAP1, THOC5, SLC25A40, MAPRE3,
FIGNL1, BATF3, STAT6, CDKN2B-AS1, ANAPC10, SPAST, ANXA7, ZBTB44, RRAGD, SCAI, TRIM61, TMOD2, ANKFY1, PTENP1, DNAJC28, ASNS, IRX3, SMIM10, GAB2, ZNF285, INTS11, SLC35B4, PLEKHH1, AP1S2, CYP1A1,
STX4, LOXL3, SEPSECS, LYSET, GLYATL1, TRMT10C, ADAM23, JOSD2, CCDC43, FAAH, DUT, DNAI3, FREM2, GPKOW, TPP1, PRDX5, MCEE, NEIL2, ANKZF1, GALNT17, MIB2, SPC25, SART3, ADAM32, MVB12A,
ETNPPL, TSSK6, FERMT3, CMSS1, ZRSR2, GGPS1, ZNF675, NOP10, NUDT22, NDUFA10, STX2, CPXM1, HPSE, RNASE4, MED26, USP49, NFATC4, EGFLAM, MRPL49, MIR1248, ZKSCAN4, GABPA, DNAJC17, ORAI3, EIF3G,
WDR45, MATN3, TTBK2, MTHFD2L, DIAPH3, ATXN1L, SLC25A12, APTX, C2orf69, TFB1M, LDLRAP1, GPATCH3, ZSCAN20, ABHD14A-ACY1, RAB2B, NCAPH2, NEK2, TFPT, RCN2, DDX54, ZFP69B, DNTTIP1, DSEL, SLC29A1, NEDD8,
MON1B, MPV17, UFL1, CCDC28A, GCC1, UQCC6, WDR74, SDK2, AKR7L, SEMA6D, H2AC11, BST1, SF3B3, A2M, SAMD12, KDM5A, PLCXD2, SPICE1, CENPL, PIN4, MAML1, GCSH, SORD, ERI1, TXLNA,
PKIA, MOGAT1, NEK5, FARP1, SPSB2, TRMT10A, THYN1, TYW3, SPOCK3, QSER1, SLC1A1, NEDD8-MDP1, SPAG7, RGS5, HTT, PACC1, PSMC3IP, GLT8D1, CNPY2, CCDC62, NFATC2IP, CLASP1, WASF3, COMMD3-BMI1, PFKL,
RPUSD2, NUDT7, ZNF18, SCN3A, NT5C, TMEM252, LOC100129361, PRKG1, MASTL, VPS26C, LOC285074, PABPC1, CKMT2, AMPH, ACRBP, NCAPD3, SVIP, HSPBP1, DCAF1, FAM168B, CCM2, C5orf15, WNK3, LOC100272217, TMEM87A,
RABEP2, NUDT2, ERMP1, AUNIP, ARHGAP4, HAX1, PET100, GORASP1, KLHL2, ABCD1, SCO1, B3GNT4, CIDECP1, ADAT2, ZNF770, GTF2IRD1, USPL1, CHRNA7, CCDC6, AHSA1, BTBD6, GAPDH, VAV2, DYNLT2B, PSRC1,
PRKAR1B, WDR7, RRP15, FAM185A, RAB39B, ART5, MAP3K4, TMEM181, PRMT7, ABTB1, NELFB, GIPC2, MARK2P9, VSTM5, ADGB, MRE11, CAVIN3, ACYP1, REXO4, SMIM43, VPS4B, POGK, SIDT2, CEP43, TRAIP,
FBXL20, EIF3F, UBA6, PROK2, INTS15, U2SURP, FAM86C1P, BAD, DNAH14, FHIP2B, TCF12, GMEB2, RDM1, CSNK1G1, NOL3, MZT2B, BCAS2, MRPL24, DNAJC13, SLX4, ROPN1L, SLC6A1, BRCA1, GALNT6, STK32B,
IL3RA, CISD2, FUT9, ANKRD28, RCL1, MUSTN1, ZNF793, GSK3A, LYSMD1, ADAMTS7, VIPAS39, LSS, MCMBP, ROCK1P1, PCSK7, LTA4H, UBE2D4, NUSAP1, SETD3, EPHX2, AIF1L, C9orf43, CCNK, SLC8A3, MIR3185,
DHRS7, WFIKKN2, LY75-CD302, ADAMTSL5, TCEAL1, ANO10, INSYN2B, HIPK2, KHDRBS2, AHCTF1, TYK2, SYS1-DBNDD2, CALM3, BRPF1, GGACT, SNAP23, NSL1, FEM1A, FARS2, AP3M1, TRIM24, SLC2A8, MRPL11, MTRFR, RBL2,
MSANTD2, ZFP30, HAR1B, ZNF227, INTS6, KANK1, SLC44A3, TTC29, TMEM67, EXPH5, MIR3667HG, BLM, URB1-DT, TMEM237, USP32, ZNG1C, ARPC1B, TMEM250, PPP2R5C, RAB6B, BBS12, HIGD2B, ANAPC1, DYDC2, RUNDC1,
REEP6, MSX2P1, SNHG4, ANKRD27, TMEM266, COL3A1, TRAPPC2L, KIF19, CEP19, NMU, FBLIM1, PYCARD, C5orf63, NAT14, ZBTB21, ETFA, RABGEF1, MPPE1, MSH2, MIR9-1, COPS2, CACNA1D, ZNF333, SESN3, GAS2,
BLZF1, VSTM2A, KLHL32, SLC25A16, CC2D2B, ING3, GLIPR1L2, HAND1, AARSD1, TBC1D9B, BOLA3, IRAK1BP1, BARD1, TMEM219, MTHFSD, C16orf46, HELZ2, RPF2, GABRB2, PPP1R37, SNORD139, GSDMD, ZNF106, SERF2, MMS19,
TECPR1, USF3, TELO2, SUMO2, RASAL1, HSBP1L1, BTF3L4, ST20-MTHFS, MED19, RPS21, MRM2, SCML1, PSMD13, ZNF230, POLDIP2, RCOR3, CBX8, UROD, RP9, TONSL, UBE2T, CCDC15, H2BC14, SCUBE3, RASL11B,
VPS33A, ADGRV1, C5orf34, GFUS, GFOD3P, LOC400548, ERCC6, NOL4, ZNF843, EFHD1, KAT5, OFD1, RNF152, PSMD7, YIPF2, PIEZO2, NBPF3, MACROH2A2, TEN1, METTL8, CDPF1, LRG1, FCHSD1, COG3, SMYD2,
AHCY, PRMT2IP, POLR1D, TBCE, NECAB3, HFM1, EIF3J, LOC339529, RHPN1-AS1

Gene list: H3K4me3_Duodenum Smooth Muscle
